Organism: Homo sapiens
Source: TFLink, small- and large-scale evidence

Targets (374):
ABCB1, ABCB9, ABHD17A, ABTB1, ACACA, ACER3, ADA, ADAP1, ADAR, ADCK1, AGMAT, AKAP9, ALDH7A1, ALDOA, ANAPC2, ANGEL1, ANGPTL6, ANO8, AOX1, AP1S3, APC2, ARHGAP11B, ARID1B, ARMC8, ARMH3,
ARPC1A, ARPC5L, ARSI, ATOSA, ATP9B, AURKB, B4GALNT1, B4GALT5, BLOC1S1, BMP8B, BORCS6, BORCS8, BPIFB3, BRF1, BRPF1, BRWD1, BTF3, BTN2A1, BTN2A2, C1orf87, C3, C6orf141, CACNA1A, CACYBP, CAGE1,
CAMK1, CARD10, CARD11, CARD14, CARHSP1, CC2D1A, CCDC120, CCDC33, CCDC40, CCDC57, CCN5, CCNI, CCNL2, CCNP, CD160, CDC42EP4, CDK4, CDK5RAP2, CEACAM21, CERCAM, CERS1, CFAP144, CFAP299, CFAP92, CIMAP1D,
CLDN23, CLIP3, CLK3, COL1A1, COL4A6, COLGALT1, COPS3, COQ10A, CPLX2, CRADD, CRISPLD2, CRTAC1, CRY1, CSF3R, CST1, CTIF, CWC25, CXXC1, DAGLB, DCP1A, DDHD2, DDX17, DEPP1, DHRS13, DHTKD1,
DHX37, DMAP1, DNAI4, DNM1L, DOCK6, DPP9, DPYSL2, DRC2, DRC4, DRG2, DTX1, DUS2, DYRK1A, EDDM13, EFCAB7, EFNA2, EIF4E1B, EML2, ERGIC1, ESPN, EVA1C, EXOSC2, EYA2, FAM222A, FCHO1,
FCHO2, FES, FLACC1, FLII, FMN2, FRMD7, FTSJ1, FUT6, GALNTL5, GBA1, GDF1, GDI2, GGT1, GGTLC1, GIT2, GLG1, GRM4, GTF2I, GTPBP3, GXYLT2, H1-10, H4C1, HAPLN2, HEBP2, HID1,
HIF3A, IGSF21, IL12RB1, IL16, IL17RD, IL2RB, IL4R, ILDR1, ISOC2, ITFG2, ITGA5, ITGA7, ITGB3BP, ITGB5, KANK3, KAT8, KCNK1, KCNN1, KLHDC9, KMT2B, KSR1, L1TD1, LAMP1, LDLRAD2, LINGO1,
LIPA, LONP1, LPIN1, LRRCC1, LTBP4, LUZP1, MAP4K5, MAP7D1, MARK4, MB, MCOLN1, ME3, MED16, MED21, METTL3, MFNG, MFSD12, MFSD2B, MIIP, MIR9-1HG, MIX23, MLST8, MRPL38, MRPL39, MRPL4,
MRPS18A, MTF2, MTFMT, MTO1, MYH11, MYO19, MYOM3, NANOGNB, NAPSA, NCKAP1L, NCOR2, NDUFS7, NEURL4, NFIC, NGEF, NIBAN2, NLE1, NMUR2, NOL6, NRTN, NT5DC3, NTSR1, ORC5, OSBPL5, P4HTM,
PAXBP1, PDCD7, PDE4A, PDE6G, PHTF1, PIANP, PIK3R5, PIP5KL1, PLA2G15, PLA2G4C, PLEKHG2, PMM1, PNCK, PNKP, PNPLA6, POFUT1, POLR2D, POLR3K, POMT2, PORCN, PPFIA4, PPP1R9B, PPP2R2A, PRR14L, PSMD8,
PSME1, PTPN2, PTPN3, PTPN5, PXMP4, QSER1, RAB1A, RAD23A, RAI1, RARA, RASGEF1B, RB1CC1, RBBP5, RBPJ, REPIN1, RFC1, RFC3, RHOH, RIN3, RND1, RNF167, RNF227, RORA, RPL36, RPL38,
RPS19BP1, RPS26, RTN2, RYR3, S1PR5, SAXO5, SBSN, SCN1B, SCN3B, SCN4B, SDC4, SEMA4B, SERINC2, SF3A3, SF3B2, SFSWAP, SH2B3, SH2D3C, SHANK1, SLA, SLC15A3, SLC22A11, SLC25A21, SLC36A3, SLC39A3,
SLC4A5, SLC6A1, SLFN12, SLX4, SMG7, SNCB, SNRNP25, SNRPA, SPATA20, SPATS2L, SPMIP10, SREBF1, SRMS, SSX7, STAT6, STOML3, STX4, STX6, SUSD3, SUSD6, SYCE2, SYNDIG1L, SYNPO, TBX6, TCAP,
TECR, TESC, TFEB, TGFB1, TGFB2, TLE5, TLE6, TLR9, TMC6, TMCO6, TMEM98, TNFRSF10B, TNFRSF12A, TNRC18, TONSL, TOR1A, TRAPPC3, TRIM15, TRIM37, TRIM55, TRMO, TTC1, TTC5, TTLL13, TUBA1B,
TWF2, TYK2, UBE2H, UBE2V1, UBXN4, UNC13D, USP30, UTP4, VAV1, VGLL3, VPS37B, VPS39, VWCE, WDR55, WDR81, WNT8A, ZCCHC4, ZDHHC18, ZNF302, ZNF548, ZNF675, ZNF790, ZNRF4, ZSCAN30

Transcription factor: ZNF623 (zinc finger protein 623)
